Organism: Rattus norvegicus
Source: Rat Genome Database disease ontology annotations
Evidence codes: ISO sequence orthology

Genes annotated directly (11):
- Ttn (titin): ISO from ClinVar PMID:23861362
- Scn1a (sodium voltage-gated channel alpha subunit 1): ISO from ClinVar PMID:30311386
- Trpv4 (transient receptor potential cation channel, subfamily V, member 4): ISO from ClinVar PMID:22675077
- Gbe1 (1,4-alpha-glucan branching enzyme 1): ISO from ClinVar PMID:25741868
- Snapc4 (small nuclear RNA activating complex, polypeptide 4): ISO from ClinVar PMID:36965478
- Nsd2 (nuclear receptor binding SET domain protein 2): ISO from ClinVar PMID:25741868
- Selenon (selenoprotein N): ISO from ClinVar PMID:12192640
- Nalcn (sodium leak channel, non-selective): ISO from ClinVar PMID:25741868
- Col1a2 (collagen type I alpha 2 chain): ISO from ClinVar PMID:25741868
- Syne1 (spectrin repeat containing nuclear envelope protein 1): ISO from ClinVar PMID:25741868
- Map2k1 (mitogen activated protein kinase kinase 1): ISO from ClinVar PMID:25741868

Disease: Hip Contracture
Permanent fixation of the hip in primary positions, with limited passive or active motion at the hip joint. Locomotion is difficult and pain is sometimes present when the hip is in motion. It may be caused by trauma, infection, or poliomyelitis. (From Current Medical Information & Technology, 5th ed)
Identifier: DOID:9001716
Synonyms: Hip Contractures
Parent terms: is a Contracture
